Organism: Homo sapiens
Source: DisGeNET, all sources
Class: Disease or Syndrome

Score 0.3 or more (1):
HR

Score 0.1 to 0.3 (4):
- VDR (vitamin D receptor)
- AHSG (alpha 2-HS glycoprotein)
- DSP (desmoplakin)
- LMNA (lamin A/C)

Score below 0.1, mostly text-mined (14):
AIRE, ACE, HLA-A, HLA-DRB1, HMGB1, IL1B, IL1RN, LGALS8, TNF, XIST, FOXN1, PTPN22, WDR11, RBM45

Disease: Alopecia universalis
UMLS: C0263505
